# P5.pa

Organism: Caenorhabditis elegans
Source: WormBase anatomy annotations

post-embryonic cell of pedigree P5.pa

Genes expressed here (35):
- alx-1 (Apoptosis-linked gene 2-interacting protein X 1): WBPaper00026869
- cdf-1 (Cation diffusion facilitator family protein 1;Zinc transporter 1): WBPaper00005255
- ceh-20 (Homeobox protein ceh-20): WBPaper00028766
- cki-2 (Cyclin-dependent kinase inhibitor domain-containing protein): WBPaper00034720
- cwn-2 (Protein Wnt-2): WBPaper00028436
- dab-1 (PID domain-containing protein): WBPaper00006219
- daf-12 (Nuclear hormone receptor HR3;Nuclear hormone receptor family member daf-12): WBPaper00004181
- ddb-1 (DNA damage-binding protein 1): WBPaper00028868
- dep-1 (Receptor-type tyrosine-protein phosphatase dep-1): WBPaper00025197
- dre-1 (F-box domain-containing protein;F-box protein dre-1): WBPaper00029151
- ect-2 (Protein ECT2): WBPaper00026774
- egl-17 (uncharacterized protein): WBPaper00003045
- egl-18 (Putative transcription factor egl-18): WBPaper00005609; WBPaper00006429
- eor-1 (C2H2-type domain-containing protein;Zinc finger protein): WBPaper00005344
- eor-2 (EOR-2): WBPaper00005344
- eps-8 (SAM domain-containing protein;SH3 domain-containing protein): WBPaper00027626
- gon-4 (GON-4-like protein): uncertain, WBPaper00004450
- let-765 (Protein strawberry notch homolog): WBPaper00036029
- lin-12 (lin-12/Notch intracellular domain): WBPaper00003203; WBPaper00002277
- lin-25 (Protein lin-25): WBPaper00003330
- lin-36 (Protein lin-36): WBPaper00003632
- lst-5 (C2H2-type domain-containing protein): WBPaper00050572
- mir-61 (ncRNA): WBPaper00026909; WBPaper00032927
- mir-84 (ncRNA): WBPaper00025025
- mom-2 (Protein mom-2): WBPaper00028436
- nlp-26 (Neuropeptide-Like Protein): WBPaper00059670
- pig-1 (Maternal embryonic leucine zipper kinase): uncertain, WBPaper00027680
- plx-1 (Sema domain-containing protein): WBPaper00005257; WBPaper00025240
- pry-1 (Axin-like protein pry-1): uncertain, WBPaper00005278
- sel-2 (Putative neurobeachin homolog): WBPaper00028987 | uncertain, WBPaper00005281
- sel-8 (Protein lag-3): uncertain, WBPaper00004207
- smp-1 (Sema domain-containing protein;Semaphorin-1A): WBPaper00025240
- sur-2 (Mediator of RNA polymerase II transcription subunit 23): WBPaper00002286
- vang-1 (Vang-like protein): WBPaper00032129
- vav-1 (Protein vav;Protein vav-1): WBPaper00026909

Identifier: WBbt:0007252
Parent terms: is a post-embryonic cell
